# GOCC_PHOTORECEPTOR_OUTER_SEGMENT_MEMBRANE

Organism: Homo sapiens
Source: MSigDB 2026.2.Hs, GO cellular component

photoreceptor outer segment membrane

Members (26):
- GUCY2F (guanylate cyclase 2F, retinal)
- CNGB1 (cyclic nucleotide gated channel subunit beta 1)
- PDE6G (phosphodiesterase 6G)
- PDE6H (phosphodiesterase 6H)
- GUCA1B (guanylate cyclase activator 1B)
- ROM1 (retinal outer segment membrane protein 1)
- GNAT2 (G protein subunit alpha transducin 2)
- DHRS3 (dehydrogenase/reductase 3)
- PROM1 (prominin 1)
- NAPEPLD (N-acyl phosphatidylethanolamine phospholipase D)
- GUCA1C (guanylate cyclase activator 1C)
- ANK3 (ankyrin 3)
- PRCD (photoreceptor disc component)
- GUCY2D (guanylate cyclase 2D, retinal)
- CDHR1 (cadherin related family member 1)
- CNGA1 (cyclic nucleotide gated channel subunit alpha 1)
- PHLPP2 (PH domain and leucine rich repeat protein phosphatase 2)
- GUCA1ANB-GUCA1A (GUCA1ANB-GUCA1A readthrough)
- GUCA1A (guanylate cyclase activator 1A)
- PDE6B (phosphodiesterase 6B)
- SLC24A2 (solute carrier family 24 member 2)
- CNGB3 (cyclic nucleotide gated channel subunit beta 3)
- GNAT1 (G protein subunit alpha transducin 1)
- PDE6A (phosphodiesterase 6A)
- CNGA3 (cyclic nucleotide gated channel subunit alpha 3)
- RHO (rhodopsin)

Exact source: GO:0042622
